Asthenozoospermia
Homo sapiens, DisGeNET, all sources

UMLS: C0403823
Class: Disease or Syndrome

Score 0.3 or more (3):
PLAU, GSTT1, BSCL2

Score 0.1 to 0.3 (53):
DNAH1, HNF1B, DNAH11, ADCY10, ARMC2, CATSPER1, CATSPER2, DNAJB13, BRDT, CFAP410, DNAH5, DRC4, RPGR, SPAG1, OFD1, CCNO, DNAAF11, DNAI1, STK36, NME8, ZMYND10, HYDIN, DNAAF5, CCDC40, ODAD2,
DNAAF2, CFAP298, GBA2, DNAI2, CFAP69, PMFBP1, ODAD4, DNAL1, RSPH3, CFAP300, DRC2, RSPH1, DRC1, ODAD1, LRRC56, ODAD3, DNAAF1, DNAAF6, SUN5, STRC, DNAAF4, RSPH9, GAS2L2, CCDC39, MCIDAS,
RSPH4A, DNAAF3, DNAAF19

Score below 0.1, mostly text-mined (108):
ATP2B4, MT-CYB, SEMG1, CRISP2, GAPDH, HSPA5, MT-CO1, PRM1, SNRPN, SOD1, TNF, DNAH17, AKAP4, TEKT2, NSUN7, PATE1, GALNTL5, MIRLET7B, A2M, ACHE, ACTB, AGT, CASP3, CDC25B, CDSN,
CFTR, CLCN3, CLU, CRK, CS, MAPK14, DAZ1, DAZL, ACE, EIF4G1, EPHX2, FRK, GABPA, GNAS, GPI, HIF1A, HSPA2, HTR2A, KHK, LCT, LEP, MAOA, MEST, MTHFR, RNR2,
NDUFS3, NFE2L2, ODF1, ODF2, PDZK1, PEX10, PHB1, PPP3CC, PPP3R2, MAPK1, PRM2, SLC18A1, SMS, PRDX2, TP53, VDAC2, VTN, AIMP2, TNFSF11, RNASET2, AURKB, GRAP2, MFN2, GFPT2, AHSA1,
CTCF, LSM5, RNF19A, POLDIP2, CCDC9, FAM50B, CABYR, F11R, GMNN, NDUFA13, SPAG16, TET1, CFAP119, WDR20, SLC26A8, CFAP70, AK7, SEPTIN12, CDAN1, TEKT4, GARIN2, SPAG17, EMC10, KLHL10, MIR206,
MIR27A, MIR27B, MIR151A, MIR525, HOTAIR, MIR888, MIR1208, H19-ICR
